microRNA set: NONHSAG048826
Species: Homo sapiens
Database: miEAA, NPInter precursor

microRNAs (2):
- hsa-mir-6807
- hsa-mir-24-1
